# GAL11 (Gal11p)

Organism: Saccharomyces cerevisiae
Source: ChIP-Atlas target genes
Method: ChIP-seq peaks within 5 kb of the transcription start site, averaged over public experiments; at most 1,000 genes are listed

Genes ranked by mean peak score (1000):
PAU6, PAU18, YNR077C, YNR075C-A, COS10, YHR218W, YFL068W, YFL066C, YER190C-B, YBL111C, YML133C, YLL066C, YHR219W, YBL112C, YLR162W, YLR161W, YLR159W, YLR159C-A, YLR157C-C, YLR156W, YLR156C-A, YLR154C-H, SHH4, RRT15, PUS5,
MAS1, ASP3-4, ASP3-3, ASP3-2, ASP3-1, PHO12, PHO11, YPR203W, YHL049C, YFL065C, YHL050C, YER189W, AYT1, YER138W-A, DDI3, DDI2, YPR202W, YFL067W, YFL064C, COS4, TRP1, SOK1, SNQ2, GAL3, IMD2,
YDR524C-B, SPS2, SPS1, SNA2, RBA50, HLR1, AGE1, TCP1, YLR108C, HOG1, CCW12, AHP1, SRL1, PUS7, ESA1, ENV9, DGA1, CLP1, APC5, YRF1-4, YRF1-8, YRF1-5, YRF1-1, SEC21, RFC3,
PUS4, PCL1, MID1, CAF40, YLR256W-A, YOL103W-A, YGR038C-A, YLR464W, YLR462W, YLR460C, YEL076C-A, YEL076C, YEL075C, PAU4, YML040W, YLR227W-A, YJR026W, YPF1, YKL096C-B, YJU3, YJU2, UTP11, MTC2, CWP2, CWP1,
YPR158W-A, YOR142W-A, YMR051C, YML045W-A, YGR161C-C, YER159C-A, YDR316W-A, YDR098C-A, YBR012W-A, YPR063C, UBA3, ROX1, JID1, ISA2, HOS1, FCY1, ARO7, UTR5, UTR4, SPF1, RAD23, MTC7, MCM3, HYP2, ANP1,
YPL257W-A, YLR157C-A, YER137C-A, YDR365W-A, COS7, YDR261C-C, YPR158W-B, YML045W, YDR316W-B, YGR027W-A, GEX2, GEX1, YPR204W, YLL067C, YPR158C-C, YDR261C-D, YJR028W, YRF1-7, YRF1-6, YRF1-3, YRF1-2, COS1, YPR137C-A, YAR010C, ERR3,
ERR2, ERR1, PAU19, RPB2, PDR5, YLL066W-B, YJR027W, YDR365W-B, RAD34, OMS1, IPK1, YPR137C-B, HAP1, YPL257W-B, YOL103W-B, YML039W, YLR157C-B, YER138C, COS5, YLR227W-B, YJR029W, YGR027W-B, YGR038C-B, YDR210W-B, YML131W,
YIL060W, YIL055C, VHR1, SNP1, RGI2, ARC15, YEA6, MIT1, GCN4, COS3, COS2, YLR035C-A, RTR1, EMP65, COX15, YPL257W, HFI1, CLN2, BBP1, YDR098C-B, YMR050C, YOR192C-B, YGR026W, THG1, RPS25A,
YLR225C, BUR2, ADY4, YNL054W-A, YGR161W-A, YFL002W-B, YER160C, SEM1, ESF1, CDC40, VPS62, SKN1, BTN2, YAR009C, GCD6, PRP39, PRM6, YGR161C-D, GPD1, YOR142W-B, VPS71, RRN11, CAT2, WSC3, YDR262W,
DIN7, THI21, APM1, YBR012W-B, NDJ1, PAU9, BUD14, ADE1, TVP15, BMH2, MIS1, CBF2, LSC1, ARP8, YLR036C, PAU23, COX12, TIF4631, GTR2, STB2, FAR3, TAZ1, MEP3, LOA1, YPR159C-A,
YPR158C-D, KRE6, SPT2, RAD4, GPM2, TES1, REC107, MDE1, LSM8, BNA1, PPA2, YDR210W-A, YCR024C-B, YCR023C, SLM5, RHB1, PMP1, NPP1, TFB1, SUM1, SRB7, PMT7, GIC2, RPS27A, TPO3,
TDA6, CUR1, STV1, IPP1, HHT1, HHF1, YHR214C-E, YHR214C-D, YHR214C-C, YHR214C-B, POL4, PGK1, YOL166W-A, YOL164W-A, AAD15, YDR541C, PAU10, ADY2, ADP1, YAH1, VIK1, RPL36B, GYP5, SPO20, SOK2,
ERG5, YCR108C, AAD3, YOR342C, YNL284C-B, YNL284C-A, WSC2, MRPL10, YLR410W-B, YLR410W-A, YGR161W-B, YFL002W-A, YCL019W, YCL020W, UBC8, UBC4, UBC12, UBC11, TEC1, SPT7, YDR261W-A, YNL033W, YNL019C, YGL007C-A, PMA1,
LEU1, VPS13, UBI4, RUB1, PRP19, GRC3, ENT4, SIW14, URE2, PDR16, JJJ1, ELA1, CSL4, REC114, PSO2, JLP2, GID8, GAT2, ERG29, CIN4, YGL006W-A, PMC1, ERD2, YML003W, YDR034C-D,
UPC2, AHA1, ADR1, YKR045C, YKR041W, UTH1, UIP5, SHB17, GAP1, VMA13, TIP41, TIF5, SPO24, GLN1, ERV2, RPL27A, VPS8, SSA1, FUN14, ERP2, EFB1, UTP21, YKL107W, SLD2, KTI12,
HAP4, ABF1, YDR034C-C, GTA1, TCA17, IES6, GLY1, GDA1, FRD1, VTI1, ROT1, RAD14, CLN1, CIK1, YRB1, YDR003W-A, RMD1, RCR2, NTH1, NHP10, MCD1, KTR5, HIS4, HHT2, HHF2,
CRZ1, YMR247W-A, GTO3, GAD1, ADE17, YHR007C-A, TDA3, SOD2, ERG11, DIM1, YPT7, YMR001C-A, VRL1, MIX17, CDC5, AIM34, CPP3, YDR034C-A, ARO3, SWM1, EXG2, YMR253C, HOR7, GFD1, COX7,
BCL1, YNL034W, RPL15B, PKR1, EPO1, XKS1, TDH3, PDX1, HIP1, ATG34, TYE7, YCL021W-A, STP2, YDR261W-B, YNL058C, YNL054W-B, POR1, OCA2, ARP5, RPN4, OSH2, VRP1, SPO77, RPP0, FKS1,
SPR3, PEF1, LST7, ERG25, REV1, PRM8, ERV14, TEF2, TEF1, RPS16A, NDE1, TOP1, SIN3, RPB11, RCL1, MDM12, CSI2, COQ10, MSN4, FBA1, BLI1, PAU16, RDS2, ODC1, COX11,
TPO1, ISA1, HSP104, KSS1, BUD9, YOR192C-A, UBC1, SDS23, RAD6, OLE1, GEP7, YIR018C-A, YIR016W, YAP5, RPR2, MET28, IRA2, ATG19, TOR2, PTK1, MNN4, TOA1, SLK19, PEX27, MFM1,
ALD6, ISU1, AAC3, TMC1, RSB1, RAT1, ETT1, VPS28, TIM50, CWC27, GPI13, FRA1, YPT11, TRF5, TOS6, RPS19B, RPL18B, TUB4, YOL057W, PRS5, MAM3, GPD2, ARG1, APM4, SCW10,
FKS3, SPP1, GIP3, MSH4, YGR054W, GRE2, FRE7, DCP1, YGR146C-A, RPL24B, NAT2, ECL1, VIP1, TIF34, SWP1, YGR050C, UFD1, TFC4, SCM4, FMP48, UBC6, MRX19, RPL41A, LYS20, INH1,
YOR192C-C, AAC1, SKI6, LAS17, DCI1, SNX4, IRC18, TDA7, RPS3, RHO5, MRPL22, YGR035W-A, YGR035C, ORM1, CAX4, ACB1, UBP11, PCK1, PCC1, ESL2, TIM21, RPL26B, HXT7, HXT6, HTB2,
HTB1, SMA1, SKS1, RMI1, RAD1, MET12, ERG10, AIT1, HTA2, YAL067W-A, PAU8, ECM15, FRE1, CDC123, YDR131C, ENP2, YPR078C, OPY2, MRL1, TOA2, MPE1, SYM1, NDL1, CQD2, KCC4,
HBN1, FRM2, AGP1, YMR046C, YMR045C, YBL005W-B, YBL005W-A, NTH2, YBR085C-A, RPL19A, CRH1, YIR042C, YDR170W-A, SEC7, HSP42, HXT3, MPC54, IPI3, CYT1, REC102, NMA1, YLR326W, TMA10, RPL38, TUS1,
MDM36, GRS2, DIB1, YPL264C, DIP5, ACM1, ZEO1, YOL107W, SHR5, MSB4, MDY2, INO4, CPR6, IDH1, CRR1, ATG38, TKL2, MUD1, LYS2, CBP6, YBL029W, YBL029C-A, YBL028C, SHE1, RPL19B,
PET9, HEK2, CHS5, SUP35, GIN4, UBX4, TVP18, NAT4, MOT3, LOS1, IRC21, AVO2, ABF2, EFT2, EFT1, YGR161W-C, RTS3, NSR1, PBP4, MCH1, NUP116, CSM3, CLA4, YAP6, RKM4,
HSP78, PPX1, YIL054W, SYC1, MRPL4, LSM3, GAC1, CYC7, YOR302W, RAX1, MBF1, CPA1, BUD7, IDH2, BAG7, MCR1, DBR1, SUR1, PDR12, LGE1, LEE1, LCL1, KTR6, PHM7, MHF1,
DUF1, ADH1, RPB9, NPY1, MPS2, MNP1, HSF1, AFT1, PSA1, MBP1, YBL044W, VID28, SNL1, PRE7, FUI1, ECM13, COR1, YDR514C, SMT3, SLF1, SDH7, GRX2, GNP1, EMI1, YFR057W,
SIA1, SEN15, SAM37, RNA14, FET3, BUB2, SLM4, ECM8, ECM33, NRS1, SPT8, OSW2, MNL2, ERG3, RTT101, AIM22, SIM1, QDR2, POG1, ZPR1, YGR210C, TRX2, SLI1, SER2, RTA1,
MVB12, CIR1, CUP9, CBC2, SRP102, RSM22, GPM1, PUP2, CNS1, SVF1, MRP1, TPO2, PRE9, PAC1, LSB1, GCN5, ENO2, ENO1, UBP5, SPT15, SCC4, LSM5, FTR1, DFP3, YCP4,
MRPL32, CIT2, PEX30, CWC24, YET2, SUB1, CCS1, ARA2, SSA4, RTT105, RPS8B, AST2, SLI15, PDR3, LDB7, IFA38, ICS2, CDC28, AMN1, THI4, PPH3, PLB3, HTZ1, HRD1, OAZ1,
TAD2, KAR2, PAA1, UPS3, SLY1, CCT6, ATC1, MSN2, MIH1, TRE1, SPT14, YOR316C-A, SFG1, FAA1, COT1, RPL23A, VPS41, TFB5, SHU2, SED1, RAD55, PET100, YHR175W-A, YHR173C, SPC97,
FMO1, CTR2, TOS3, MPT5, SSA2, PAU17, NFG1, TRX1, STU2, PDC1, AFB1, PYK2, PUT4, CIN1, YPS6, IRC24, HYR1, GTT1, AYR1, YPL060C-A, YJL114W, YJL113W, YHL009W-B, YHL009W-A, PHO86,
NCA3, ASF1, YDL022C-A, RTK1, DIA3, YDL129W, VCX1, RPP1B, UFO1, RPM2, PRE8, PAB1, AIM33, PCL2, HNT1, CDC48, TPS2, SNF11, IPT1, FMP16, DOA4, HCA4, YER137C, YER134C, GDI1,
GPH1, SMX2, MDJ1, LPD1, GNA1, YLR297W, YHC1, MET17, HRI1, GIS4, EXG1, ECM38, ACO2, TOS8, LPX2, SFK1, OAR1, MDM35, DEF1, ASK1, ACO1, RPL6A, FPR3, SRM1, YPT52,
YKR015C, FPT1, TOF2, PRY2, TDH2, SUI2, SPC1, MHO1, MET3, HSH49, YGK3, TRM13, RPL25, NCE103, MDH2, GPI15, PRP28, PEX5, YOL155W-A, HPF1, RPL9B, FKH2, DFG16, NOP19, ZRC1,
YMR242W-A, PAU5, GAT1, FRS2, BUD27, PSH1, DDR2, AIM39, PBP1, BUB1, ECM30, DIF1, CAR2, PUS9, PRM7, GPR1, BSC1, CPP2, UME6, MSS4, YOX1, RPS18B, KAE1, YJR149W, YJR146W,
RPS4A, PMT4, MGM101, HMS2, BAT2, SPE2, GAL11, GND2, COQ6, YLR046C, RPL2B, RPB3, HIS6, FAF1, YJL118W, RPE1, ATG7, YML6, SUT2, REC8, HAA1, SPA2, SNU71, POM33, NMA2,
MSB2, HIF1, SPE1, RFC5, IST2, MSI1, VMS1, HEM12, YKL183C-A, LOT5, FAS1, YPR147C, YPR145C-A, YMC2, SIF2, EXO84, SDH9, YJL043W, GYP6, SAP1, STI1, CIN5, BUB3, CLB1, YJL077W-B
